Organism: Schizosaccharomyces pombe
Source: PomBase single-locus phenotype annotations

Genes whose perturbation gives this phenotype (1):
- clr4: clr4-R320H (amino_acid_mutation, Not assayed or wild type, Western blot assay) PMID:11283354; clr4-delta4 (partial_amino_acid_deletion, Not assayed or wild type, Enzyme assay data) PMID:31468675; clr4-Y451N (amino_acid_mutation, Not assayed or wild type, Enzyme assay data) PMID:27648579

Phenotype: abolished histone methyltransferase activity (H3-K9 specific) activity
A molecular function phenotype in which H3-K9 specific histone methyltransferase activity is absent.
Identifier: FYPO:0005848
Synonyms: abolished H3-K9 specific histone methyltransferase activity; histone methyltransferase activity (H3-K9 specific) activity abolished
Parent terms: is a abolished catalytic activity; is a abnormal histone methyltransferase activity (H3-K9 specific) activity
